Organism: Homo sapiens
Source: miEAA, miRTarBase mature

microRNAs (12):
- hsa-miR-124-3p
- hsa-miR-130b-3p
- hsa-miR-302f
- hsa-miR-3140-3p
- hsa-miR-335-5p
- hsa-miR-451a
- hsa-miR-5581-3p
- hsa-miR-587
- hsa-miR-6511b-5p
- hsa-miR-676-5p
- hsa-miR-6811-5p
- hsa-miR-6872-3p

microRNA set: ZDHHC14
